antigen processing and presentation of endogenous peptide antigen via mhc class ib via er pathway
Homo sapiens, Harmonizome dataset GO Biological Process Annotations 2015

The process in which an antigen-presenting cell expresses a peptide antigen of endogenous origin on its cell surface in association with an MHC class Ib protein complex following intracellular transport via an ER pathway. The peptide is typically a fragment of a larger endogenous protein which has been degraded within the cell and becomes associated with the MHC class Ib molecule in the ER. Class Ib here refers to non-classical class I molecules, such as those of the HLA-E gene family. (Gene Ontology, GO_0002488)

Link: http://amigo.geneontology.org/amigo/term/GO:0002488
Set type: biological process

Genes (2):
ABCB5, TAP2
